Phenotype: enhanced passive avoidance behavior
Species: Mus musculus
Database: Mouse Genome Informatics, Mammalian Phenotype annotations of single-gene genotypes
Description: increase in the latency of an animal to enter an hostile environment where it receives a unpleasant or punishing stimuli applied previously
Identifier: MP:0003999
Synonyms: enhanced passive avoidance behaviour; improved passive avoidance behaviour
Parent terms: is a abnormal passive avoidance behavior; is a increased fear-related response; is a enhanced avoidance learning behavior

Genes whose perturbation gives this phenotype (5):
- Slc9a5 (solute carrier family 9 (sodium/hydrogen exchanger), member 5): Slc9a5<tm1Smoc>/Slc9a5<tm1Smoc> PMID:28981195
- Fyn (Fyn proto-oncogene, Src family tyrosine kinase): Fyn<tm1Yik>/Fyn<tm1Yik> PMID:7877449
- Wfs1 (wolframin ER transmembrane glycoprotein): Wfs1<tm1Yoka>/Wfs1<tm1Yoka> PMID:18343518
- Ubr1 (ubiquitin protein ligase E3 component n-recognin 1): Ubr1<tm1Avar>/Ubr1<tm1Avar> PMID:16311597
- Septin14 (septin 14): Septin14<em1.1Plk>/Septin14<em1.1Plk> PMID:35571367
